# pore forming toxin hypersensitive WBPhenotype:0002059

Organism: Caenorhabditis elegans
Source: WormEnrichr library RNAi Phenotypes WormBase 2018
Set type: genes associated with a phenotype

Genes (131):
- C16D2.1 (Skp1-related protein)
- rab-5 (small monomeric GTPase)
- srg-60 (Serpentine receptor class gamma)
- jun-1 (BZIP domain-containing protein;Transcription factor jun-1)
- dpm-3 (putative dolichol-phosphate mannosyltransferase subunit 3)
- srw-43 (G-protein coupled receptors family 1 profile domain-containing protein)
- srg-59 (Serpentine receptor class gamma)
- pigs-1 (GPI transamidase component PIG-S)
- ttm-5 (Putative sphingolipid delta(4)-desaturase/C4-monooxygenase)
- figl-1 (AAA domain-containing protein;Fidgetin-like protein 1;Spastin/Vps4 C-terminal domain-containing protein)
- shw-3 (BTB domain-containing protein)
- col-150 (Nematode cuticle collagen N-terminal domain-containing protein)
- mca-1 (Plasma membrane calcium-transporting ATPase mca-1)
- hpo-26 (CC domain-containing protein)
- hpo-31 (CCA tRNA nucleotidyltransferase 1, mitochondrial)
- syx-17 (t-SNARE coiled-coil homology domain-containing protein)
- hpo-19 (NADH-cytochrome b5 reductase)
- unc-43 (Calcium/calmodulin-dependent protein kinase II association-domain domain-containing protein;Calcium/calmodulin-dependent protein kinase type II)
- T10C6.7 (F-box domain-containing protein)
- rab-11.1 (Ras-related protein rab-11.1)
- rab-11.2 (Ras-related protein Rab-25)
- hpo-38 (DUF19 domain-containing protein)
- wip-1 (WH2 domain-containing protein)
- prx-19 (Putative peroxisomal biogenesis factor 19)
- hpo-30 (Clc-like protein)
- exoc-8 (Exocyst component Exo84 C-terminal domain-containing protein;PH domain-containing protein)
- phkg-1 (Protein kinase domain-containing protein;phosphorylase kinase)
- vps-45 (Vacuolar protein sorting-associated protein 45)
- nhr-57 (Nuclear hormone receptor family member nhr-57)
- osr-1 (TPR_REGION domain-containing protein)
- hpo-27 (Maestro heat-like repeat-containing protein family member 1 homolog)
- let-60 (Ras protein let-60)
- lap-1 (Leucine aminopeptidase 1)
- acs-1 (Medium-chain acyl-CoA ligase ACSF2, mitochondrial)
- egl-8 (1-phosphatidylinositol 4,5-bisphosphate phosphodiesterase;1-phosphatidylinositol 4,5-bisphosphate phosphodiesterase beta egl-8;Phosphoinositide phospholipase C)
- wdr-20 (WD repeat-containing protein 20 homolog;WD_REPEATS_REGION domain-containing protein)
- C18D11.3 (Fcf2 domain-containing protein)
- nck-1 (NCK (Non-Catalytic region of tyrosine Kinase) adaptor protein family)
- cap-1 (F-actin-capping protein subunit alpha)
- npl-4.1 (Nuclear protein localization protein 4 homolog 1)
- gpaa-1 (Chitin synthase;GPI transamidase component GAA1;GlycosylPhosphatidylinositol Anchor Attachment 1 homolog)
- kgb-2 (Stress-activated protein kinase JNK)
- Y41D4B.15 (CUB_2 domain-containing protein)
- mys-1 (Histone acetyltransferase Tip60 homolog)
- hpo-6 (CUB_2 domain-containing protein)
- ZK809.8 (Cardiac phospholamban)
- dve-1 (Homeobox protein dve-1)
- arx-3 (Actin-related protein 2/3 complex subunit)
- unc-50 (Protein unc-50)
- srw-71 (G-protein coupled receptors family 1 profile domain-containing protein)
- algn-14 (UDP-N-acetylglucosamine transferase subunit ALG14)
- sek-1 (Dual specificity mitogen-activated protein kinase kinase sek-1)
- hpo-33 (uncharacterized protein)
- sphk-1 (Sphingosine kinase 1)
- hpo-12 (Mitochondrial thiamine pyrophosphate carrier)
- epg-4 (Ectopic P granules protein 4)
- hpo-40 (Hypersensitive to pore-forming toxin protein 40)
- bath-44 (BTB domain-containing protein)
- fos-1 (Transcription factor fos-1)
- tir-1 (ADP-ribosyl cyclase/cyclic ADP-ribose hydrolase;NAD(+) hydrolase tir-1;Sterile alpha and TIR motif-containing protein 1)
- ire-1 (Serine/threonine-protein kinase;non-specific serine/threonine protein kinase)
- kin-18 (Serine/threonine-protein kinase SULU)
- kqt-3 (Potassium voltage-gated channel subfamily KQT member 1)
- herc-1 (HECT domain-containing protein;HECT-type E3 ubiquitin transferase)
- mek-1 (Dual specificity mitogen-activated protein kinase kinase mek-1)
- cytb-5.1 (Cytochrome b5)
- algn-13 (UDP-N-acetylglucosamine transferase subunit ALG13)
- mdh-1 (Malate dehydrogenase, cytoplasmic)
- hpo-13 (Non-lysosomal glucosylceramidase)
- pnk-1 (Pantothenate kinase;pantothenate kinase)
- cogc-1 (Conserved oligomeric Golgi complex subunit 1)
- cgt-3 (Ceramide glucosyltransferase 3)
- oac-29 (Acyl_transf_3 domain-containing protein)
- lgc-54 (Ligand-Gated ion Channel)
- ntl-4 (CCR4-NOT transcription complex subunit 4)
- pigw-1 (Phosphatidylinositol-glycan biosynthesis class W protein)
- cab-1 (Protein cab-1)
- cdk-8 (Cyclin-dependent kinase 8)
- hpo-18 (ATP synthase subunit epsilon, mitochondrial)
- ttm-2 (Protein ttm-2)
- vps-20 (Charged multivesicular body protein 6)
- arx-7 (Actin-related protein 2/3 complex subunit 5)
- hpo-7 (TYR_PHOSPHATASE_2 domain-containing protein)
- prx-6 (Peroxisomal ATPase PEX1)
- kgb-1 (GLH-binding kinase 1)
- hpo-10 (SAC3/GANP/THP3 conserved domain-containing protein;SAC3_GANP domain-containing protein)
- F59B1.8 (CHK kinase-like domain-containing protein)
- ger-1 (GDP-L-fucose synthase)
- hpo-32 (Remorin_C domain-containing protein)
- nsy-1 (Mitogen-activated protein kinase kinase kinase nsy-1;mitogen-activated protein kinase kinase kinase)
- arx-5 (putative actin-related protein 2/3 complex subunit 3)
- hpo-2 (PAN-3 domain-containing protein)
- hpo-11 (Protein kinase domain-containing protein)
- acs-20 (long-chain-fatty-acid--CoA ligase)
- hpo-9 (BTB/POZ domain-containing protein 9)
- npl-4.2 (Nuclear protein localization protein 4 homolog 2)
- hipr-1 (Huntington interacting protein related 1)
- T05H4.4 (NADH-cytochrome b5 reductase)
- hpo-25 (DUF281 domain-containing protein)
- spcs-2 (Signal peptidase complex subunit 2)
- scav-4 (SCAVenger receptor (CD36 family) related)
- nhr-127 (Nuclear hormone receptor family member nhr-127)
- hpo-8 (Very-long-chain (3R)-3-hydroxyacyl-CoA dehydratase hpo-8)
- hpo-29 (N-alpha-acetyltransferase 16, NatA auxiliary subunit)
- pigk-1 (Putative GPI-anchor transamidase)
- sec-8 (Exocyst complex component 4)
- ifo-1 (Intermediate Filament Organize)
- mab-31 (Male abnormal protein mab-31)
- srw-100 (G-protein coupled receptors family 1 profile domain-containing protein)
- F54B11.11 (CUB-like domain-containing protein)
- hpo-36 (Fibronectin type-III domain-containing protein)
- gck-3 (Germinal center kinase 3)
- hpo-28 (Major sperm protein)
- ins-19 (INSulin related)
- hpo-34 (Protein kinase domain-containing protein;ZM domain-containing protein)
- obr-1 (Oxysterol-binding protein)
- srg-45 (Serpentine receptor class gamma)
- ttm-1 (Zinc transporter ttm-1)
- alg-5 (Protein argonaute-2)
- F28B1.2 (Protein-tyrosine-phosphatase)
- hpo-15 (Amine oxidase domain-containing protein)
- cgp-1 (GTP-binding protein cgp-1;GTP_EFTU_D3 domain-containing protein)
- tat-4 (Phospholipid-transporting ATPase)
- hpo-35 (PB1 domain-containing protein)
- glr-4 (GLutamate Receptor family (AMPA))
- xbp-1 (X-box-binding protein 1)
- ins-31 (INSulin related)
- hpo-39 (uncharacterized protein)
- ccr-4 (poly(A)-specific ribonuclease)
- prx-2 (RING-type E3 ubiquitin transferase (cysteine targeting))
- pmk-1 (Mitogen-activated protein kinase pmk-1)
